Organism: Drosophila melanogaster
Source: FlyBase phenotype annotations (phenotypic class, or the anatomical structure affected)

Genes whose perturbation gives this phenotype (264):
- 14-3-3zeta: 14-3-3ζ<12BL> (somatic clone) PMID:14675534; 14-3-3ζ<P1188> (somatic clone) PMID:14675534
- Abl: Abl<4> (somatic clone) PMID:11584269
- abs (abstrakt): abs<14B> (heat sensitive) PMID:10607561
- ago: ago<unspecified> (somatic clone) PMID:15175253
- alpha-Cat: α-Cat<1> (adult stage, somatic clone) PMID:25653389; α-Cat<1> (somatic clone) PMID:23417122
- alpha-Spec: α-Spec<rg41> (somatic clone) PMID:9053311; α-Spec<B63-5> (somatic clone); α-Spec<M12> (somatic clone); 2 more
- alphaTub84B: αTub84B<K40A> PMID:36342916
- AMPKalpha: AMPKα<3> PMID:24337115; AMPKα<1> PMID:24337115
- aop: aop<1> (somatic clone) PMID:16580994
- aPKC: aPKC<psu69> PMID:19789180; aPKC<k06403> (ectopic, somatic clone) PMID:12642496; aPKC<as4> (drug conditional) PMID:30635282; 5 more
- arm (armadillo): arm<4> (somatic clone) PMID:11076972; arm<4> (somatic clone) PMID:12783796; arm<3> PMID:8698810; 2 more
- Arpc1: Arpc1<KK108277> (somatic clone) PMID:22266901; Arpc1<Q25st> (somatic clone) PMID:22266901
- Arts: Arts<null1> PMID:29459709
- Arv1: Arv1<G18767> (adult stage) PMID:27104745
- awd: awd<hs.P> (heat sensitive) PMID:19581292; awd<j2A4> (somatic clone) PMID:19581292
- Axn (Axin): Axn<S044230> (somatic clone) PMID:12783796
- baz: baz<unspecified> (germline clone) PMID:11734648; baz<EH171> (somatic clone) PMID:12642496; baz<EH171> (ectopic, somatic clone) PMID:12642496; 2 more
- bel: bel<S074407> (somatic clone) PMID:21447549
- BicC: BicC<4> PMID:7538070; BicC<AB79> PMID:7538070; BicC<5> PMID:7538070; 3 more
- BicD: BicD<H1> PMID:11254350; BicD<r5> (germline clone) PMID:11254350
- boi: boi<e01708> PMID:21098113; boi<d04197> PMID:21098113
- br: br<BRcore.TNT.Q1.Z1.hs> (cold sensitive) PMID:10545465
- brn: brn<l.6P6> PMID:9012507; brn<fs.107> PMID:12070099
- bs: bs<2R14> (somatic clone) PMID:15239956
- Btk: Btk<fic-P> PMID:25803041
- bwk: bwk<151> PMID:7555728
- Cad99C: Cad99C<57A> (somatic clone) PMID:16507588
- Caf1-55: Caf1-55<p55-1> (adult stage, somatic clone) PMID:22241697
- capt: capt<10> (somatic clone) PMID:11584269; capt<10> (ectopic, somatic clone) PMID:11584269
- capu: capu<2> (maternal effect) PMID:2514120; capu<HK3> (maternal effect) PMID:2514120; capu<1> (maternal effect) PMID:2514120
- Cbl: Cbl<F165> (adult stage, somatic clone) PMID:26482795; Cbl<BB28> (adult stage, somatic clone) PMID:26482795
- Cdc42: Cdc42<1> (somatic clone) PMID:10772800; Cdc42<2> (somatic clone) PMID:33646271
- Cdc7: Cdc7<G0148> (somatic clone) PMID:25451925
- Cdk1: Cdk1<A171T> (oogenesis, temperature conditional) PMID:9450931
- Cf2: Cf2<a.hs> PMID:8647437; Cf2<s.hs> PMID:8647437
- CG10939: CG10939<06373> (somatic clone) PMID:20215404
- chal: chal<3> PMID:1783295; chal<1> PMID:1783295
- cher: cher<1> PMID:32883702; cher<sko> PMID:10477759; cher<M113> PMID:32883702; 2 more
- chic: chic<01320> (somatic clone) PMID:19903692; chic<unspecified> PMID:23213377; chic<05205a> (somatic clone) PMID:11584269
- chico: chico<1> PMID:11180967
- chif: chif<ETBE3> (somatic clone) PMID:25451925; chif<ETBE3> (somatic clone) PMID:30559249
- Chsy: Chsy<2> PMID:37694610
- cic: cic<08482> PMID:7555728; cic<08482>
- ck: ck<13> PMID:25236597; ck<13> (somatic clone) PMID:25236597
- CoRest: CoRest<GF60> (somatic clone) PMID:22331351
- cos: cos<1> (ectopic, somatic clone) PMID:10769240
- cpa: cpa<69E> (somatic clone) PMID:19576200
- Crag (Calmodulin-binding protein related to a Rab3 GDP/GTP exchange protein): Crag<CZ085> (somatic clone) PMID:18331716; Crag<CJ101> (somatic clone) PMID:18331716; Crag<GG43> (somatic clone) PMID:18331716; 2 more
- crb: crb<11A22> (somatic clone) PMID:11076972; crb<8F105> (somatic clone) PMID:23136386
- ct (cut): ct<C145> (somatic clone) PMID:9342058; ct<db7> (somatic clone) PMID:16141223
- Cul4: Cul4<G1-3> (second instar larval stage) PMID:19531585
- CycE: CycE<hs.PO> PMID:8843202
- Dcp-1: Dcp-1<Prev1> (nutrition conditional) PMID:22992958; Dcp-1<2> (nutrition conditional) PMID:22992958; Dcp-1<3> (nutrition conditional) PMID:22992958; 1 more
- DCTN1-p150: DCTN1-p150<1L> PMID:18195099; DCTN1-p150<K194> (somatic clone) PMID:18208331; DCTN1-p150<K194> (somatic clone)
- Delta: Delta<RevF10> (cell non-autonomous, germline clone) PMID:11731454; Delta<M1> (germ-line clone, cell non-autonomous) PMID:11390359; Delta<M> PMID:14536057; 4 more
- Dg: Dg<248> (somatic clone) PMID:12441301; Dg<323> (somatic clone) PMID:12441301; Dg<O86> (cell autonomous, somatic clone) PMID:19154720
- Dhc64C (Dynein heavy chain 64C): Dhc64C<N37-4> (somatic clone); Dhc64C<4-19> (somatic clone) PMID:18208331; Dhc64C<Q54-4> (somatic clone); 7 more
- dia (diaphanous): dia<5> (somatic clone) PMID:17656094; dia<1> PMID:7821209
- Diap1: Diap1<UASp.cPa> (nutrition conditional) PMID:22992958; Diap1<j5C8> (somatic clone) PMID:15242648
- dic: dic<1> PMID:9655806
- dind: dind<Δ66> (clone of cells) PMID:37642208; dind<Δ9> (clone of cells) PMID:37642208
- dlg1: dlg1<14> (cell autonomous, somatic clone) PMID:12642496; dlg1<2> (heat sensitive) PMID:9334318; dlg1<sw> PMID:9334318; 4 more
- Dlg5: Dlg5<Ex13> (somatic clone) PMID:32552730; Dlg5<KG00748> (somatic clone) PMID:32552730; Dlg5<5D48> (somatic clone) PMID:25795662
- dlt: dlt<dre1> (somatic clone) PMID:11076972
- Dp: Dp<a1> PMID:10197983; Dp<a2> PMID:10197983
- dpp: dpp<αTub84B.PZ> PMID:10648233
- Drep1: Drep1<P> (conditional) PMID:19557011
- Drp1: Drp1<KG03815> (somatic clone) PMID:38345270
- drpr: drpr<Δ5> (nutrition conditional) PMID:22992958
- dsh: dsh<477> (somatic clone) PMID:16542414
- dup: dup<C.hsp70.Tag:MYC> PMID:15342466; dup<hsp70.Tag:MYC> PMID:15342466; dup<10(A).hsp70.Tag:MYC> PMID:15342466; 4 more
- dysf (dysfusion): dysf<2> (germline clone, oogenesis) PMID:35867785
- E2f1: E2f1<i1> PMID:10197983; E2f1<i2> PMID:10197983
- E2f2: E2f2<329> PMID:11748144
- ecd: ecd<1>
- EcR: EcR<A483T> (heat sensitive) PMID:10757764; EcR<V559fs> (heat sensitive) PMID:10757764; EcR<R344Q> (heat sensitive) PMID:10757764; 1 more
- ed: ed<lF20> (somatic clone) PMID:16854971; ed<1X5> (somatic clone) PMID:22280890; ed<F72> (somatic clone) PMID:16854971
- Egfr: Egfr<t1> PMID:8647437
- egh: egh<27> (germline clone) PMID:9012507; egh<3> (germline clone) PMID:9012507; egh<9pp4> (germline clone) PMID:9012507; 3 more
- egr: egr<3> (nutrition conditional) PMID:22992958
- Eip75B: Eip75B<18> (germline clone) PMID:10498692
- ena: ena<23> (somatic clone) PMID:11584269
- enc: enc<A309.1M3> PMID:2517254
- endos: endos<00003> PMID:14738879
- Ero1L: Ero1L<23T> PMID:18809725
- Ets97D: Ets97D<613> PMID:8247539; Ets97D<tne-1> PMID:8247539
- FCG-A: FCG-A<H33-4> (somatic clone); FCG-A<O50> (somatic clone)
- FCG-B: FCG-B<C18-5> (somatic clone); FCG-B<H1-3> (somatic clone)
- FCG-D: FCG-D<B52-3> (somatic clone)
- FCG-E: FCG-E<C23-4> (somatic clone)
- FCG-F: FCG-F<K21> (somatic clone)
- FCG-G: FCG-G<N104-4> (somatic clone)
- FCG-H: FCG-H<N105> (somatic clone)
- FCG-I: FCG-I<P36-1> (somatic clone); FCG-I<P36-1> (somatic clone) PMID:22413091
- FCG-J: FCG-J<Q80-1> (somatic clone)
- FCO-B: FCO-B<C51-1> (somatic clone)
- FCO-C: FCO-C<M56> (somatic clone)
- FCO-D: FCO-D<N157> (somatic clone)
- FCO-E: FCO-E<P6-4> (somatic clone)
- FCP-E: FCP-E<P71-5> (somatic clone) PMID:22413091; FCP-E<P71-5> (somatic clone)
- FCP-F: FCP-F<Q50-4> (somatic clone)
- flw (flapwing): flw<6> PMID:17656094; flw<FP41> (posterior, somatic clone) PMID:21490061; flw<1> (somatic clone) PMID:17656094
- fng: fng<52> PMID:11493544; fng<2> PMID:11493544; fng<D4> PMID:11034906; 3 more
- fry: fry<O31> (somatic clone) PMID:22413091
- fs(1)186: fs(1)186<186> PMID:11156616
- fs(1)18Da: fs(1)18Da<A275.2F1> PMID:2517254
- fs(1)217: fs(1)217<217> PMID:11156616
- fs(1)221a: fs(1)221a<221a> PMID:11156616
- fs(1)234: fs(1)234<234> PMID:11156616
- fs(1)5Da: fs(1)5Da<A285.2F1> PMID:2517254
- fs(1)K10: fs(1)K10<13> PMID:8518190
- fs(1)Yb: fs(1)Yb<1> PMID:11463375; fs(1)Yb<M104-1> PMID:7635286; fs(1)Yb<M104-3> PMID:7635286
- gevuinanut: gevuinanut<46.3> (somatic clone) PMID:23450845
- glob1: glob1<KG06649> PMID:27503269; glob1<KG06649> (somatic clone) PMID:27503269
- Gmd: Gmd<brazilnut-10.8> (somatic clone) PMID:23450845; Gmd<brazilnut-17.6> (somatic clone) PMID:23450845
- grim: grim<hs.PC> (oogenesis stage S8) PMID:19056894; grim<hs.PC> (oogenesis stage S5) PMID:19056894
- grk: grk<3> PMID:8518190; grk<3> PMID:8647437; grk<3> PMID:7791898
- hd: hd<Ff> (somatic clone) PMID:28942426
- hep: hep<r75> (somatic clone) PMID:16542414
- hh: hh<hs.PI> PMID:8620839; hh<4> PMID:8620839; hh<11> PMID:8620839; 1 more
- hid: hid<hs.PG> (oogenesis stage S5) PMID:19056894
- Hinfp: Hinfp<2> (somatic clone) PMID:34620709
- Iml1: Iml1<1> (somatic clone) PMID:27672113
- kay: kay<1> (somatic clone) PMID:11472834
- Khc: Khc<27> (germ-line clone) PMID:16887820
- kibra: kibra<del> (somatic clone) PMID:20159598
- kst: kst<unspecified> PMID:10477760
- kud: kud<KO> (oogenesis, somatic clone) PMID:28716842
- kug: kug<N103-2> (somatic clone) PMID:30827914; kug<N103-2> PMID:23369713; kug<58D> PMID:19906848; 1 more
- kuz: kuz<soynut-46.10> (somatic clone) PMID:23450845
- l(1)1070: l(1)1070<1070> (maternal effect, somatic clone) PMID:9584125
- l(1)3Eb: l(1)3Eb<8> (germline clone) PMID:2499512
- l(2)gd1: l(2)gd1<d7> (somatic clone) PMID:23178945
- l(2)gl: l(2)gl<4> (somatic clone) PMID:10884224; l(2)gl<4> (somatic clone) PMID:11731454; l(2)gl<F311> (heat sensitive) PMID:10410900; 5 more
- Lar (Leukocyte-antigen-related-like): Lar<5.5> (cell non-autonomous, somatic clone) PMID:11688569; Lar<bola1>; Lar<bola2>
- LIMK1: LIMK1<agn-ts3> (heat sensitive) PMID:10471713
- Lkb1: Lkb1<4A4-2> (somatic clone) PMID:12540903; Lkb1<X5> (somatic clone) PMID:29084199
- loqs: loqs<f00791> PMID:15918770
- lqfR: lqfR<D66> (somatic clone) PMID:22043285
- Lrrk (Leucine-rich repeat kinase): Lrrk<unspecified> PMID:25288684
- mael: mael<r20> PMID:9409682
- mago: mago<unspecified> PMID:9210377
- Mcm6: Mcm6<K1214> (oogenesis stage S10B) PMID:31818869
- Med (Medea): Med<24> (somatic clone) PMID:16256740; Med<26> (somatic clone) PMID:16256740
- MED6: MED6<26> (somatic clone) PMID:11438678
- Mer: Mer<ts1> (posterior, conditional ts) PMID:11171392
- Mettl3: Mettl3<c1> PMID:21873203
- mew: mew<M6> (somatic clone) PMID:19903692
- mid: mid<F27-2> (somatic clone) PMID:23972992; mid<F27-1> (somatic clone) PMID:23972992
- milt: milt<k06704> (germ-line clone) PMID:16887820
- mr: mr<2> PMID:9342047
- Mrtf: Mrtf<Δ7> (somatic clone) PMID:15239956
- msn: msn<172> (somatic clone) PMID:22413091
- Msp300: Msp300<sz75> (somatic clone) PMID:16337624
- mTor: mTor<ΔP> (somatic clone) PMID:26812014
- Myc: Myc<dm-1> PMID:8929412; Myc<2> (somatic clone) PMID:14724122
- mys: mys<968> (somatic clone) PMID:9584125; mys<11> (somatic clone) PMID:19903692; mys<11> (somatic clone) PMID:17013875
- N: N<l1N-ts1> PMID:11034906; N<l1N-ts1> PMID:9655806; N<55e11> (somatic clone) PMID:11731454; 3 more
- nclb: nclb<2> (somatic clone) PMID:21752937
- Nct (Nicastrin): Nct<agro> (somatic clone) PMID:11782316
- neb: neb<k06334> (adult stage) PMID:9152020; neb<24-O> PMID:9230081
- Nhe2: Nhe2<null> PMID:27821494
- Nprl2: Nprl2<1> (somatic clone) PMID:27672113
- Nprl3: Nprl3<1> (somatic clone) PMID:27672113
- Nup154: Nup154<tlp1> PMID:9732281
- okr: okr<AB> PMID:9732269
- Orc1: Orc1<hs.PA> PMID:10228158; Orc1<KO> (somatic clone) PMID:18711130
- Orc2: Orc2<γ4> (somatic clone) PMID:18711130; Orc2<γ3> PMID:12612083
- Orc4: Orc4<Y162C> (oogenesis stage S10) PMID:31818869
- Orc5: Orc5<1> PMID:12612083
- p53 (p53): p53<5A-1-4> PMID:35023826; p53<A2.3> PMID:35023826
- palla (palla): palla<1> PMID:7896133
- par-1: par-1<Δ-16> (somatic clone) PMID:14675534; par-1<W3> (somatic clone) PMID:12874119; par-1<unspecified> (somatic clone) PMID:12874119; 1 more
- par-6: par-6<Δ226> (somatic clone) PMID:15456726
- park (parkin): park<1> PMID:19638420
- Patj: Patj<unspecified> (somatic clone) PMID:23136386
- Patronin: Patronin<EY05252> (somatic clone) PMID:27404359; Patronin<EY05252> (cell non-autonomous, somatic clone) PMID:27404359
- PCNA: PCNA<2735> PMID:10747065; PCNA<B1> PMID:10747065
- pelo: pelo<1> (somatic clone) PMID:16280348
- Pi3K59F: Pi3K59F<Δm22> (somatic clone) PMID:29084199
- Pi4KIIIalpha: Pi4KIIIα<GS27> (somatic clone) PMID:21429988; Pi4KIIIα<Δ123> (germline clone) PMID:24413170
- pic: pic<5-1> (second instar larval stage) PMID:19531585
- pigs: pigs<1> PMID:20150280
- pinenut: pinenut<46.2> (somatic clone) PMID:23450845
- Pis: Pis<FJ78> PMID:24828534; Pis<1> PMID:24828534; Pis<FM18> PMID:24828534; 2 more
- pita: pita<08859> (germline clone) PMID:14704173; pita<3> (germline clone) PMID:14704173
- Pka-C1: Pka-C1<H2> (ectopic, somatic clone) PMID:10769240
- Pka-R2: Pka-R2<EP2162> PMID:10781603
- pnut: pnut<XP> PMID:8181057
- Ppat-Dpck: Ppat-Dpck<43>
- Ppcs: Ppcs<1>; Ppcs<1> PMID:18759961
- Psn: Psn<C1> (somatic clone) PMID:11390359
- ptc: ptc<S2> (ectopic, somatic clone) PMID:10769240; ptc<S2> (somatic clone) PMID:10769240
- puc (puckered): puc<A251.1F3> (somatic clone) PMID:11311164
- Pxt: Pxt<f01000> PMID:36875757
- r2d2: r2d2<1> PMID:18299191
- Rab11: Rab11<ΔFRT> (somatic clone) PMID:26960923
- Rab5: Rab5<2> (somatic clone) PMID:16258546
- Rab8: Rab8<1> (somatic clone) PMID:28228250
- RabX1: RabX1<KG06805> PMID:26960923; RabX1<KG06805> (somatic clone) PMID:26960923
- Raf: Raf<F22.hs> (maternal effect, heat sensitive) PMID:7926754
- Rap1: Rap1<D25-4> (somatic clone); Rap1<rvB1> PMID:9927420
- Ras85D: Ras85D<ΔC40B> (somatic clone) PMID:11959829
- Rbcn-3A: Rbcn-3A<FV10> (somatic clone) PMID:19758563
- Rbcn-3B: Rbcn-3B<FK39> (somatic clone) PMID:19758563; Rbcn-3B<GF80> (somatic clone) PMID:19758563; Rbcn-3B<FA51> (somatic clone) PMID:19758563; 4 more
- RhoGAP19D: RhoGAP19D<unspecified> (somatic clone) PMID:33646271
- RhoL: RhoL<V20.hs> PMID:8636236
- Rok (Rho kinase): Rok<2> (somatic clone) PMID:17656094
- RpL10Ab: RpL10Ab<c03865> (germline clone) PMID:21726559; RpL10Ab<KG09231> (germline clone) PMID:21726559; RpL10Ab<CB02653> (germline clone) PMID:21726559
- RpS3A (Ribosomal protein S3A): RpS3A<a.hs> (heat sensitive) PMID:9393444
- san: san<KG04816> (somatic clone) PMID:18801358; san<4> (somatic clone) PMID:18801358
- SCAR: SCAR<GD11380> (somatic clone) PMID:22266901
- scrib: scrib<unspecified> (cell autonomous, somatic clone) PMID:10884224
- sds22: sds22<PB1173> (somatic clone) PMID:19228425
- sdt: sdt<K85> (somatic clone) PMID:23136386
- sdv: sdv<unspecified> (germline clone) PMID:12874138; sdv<unspecified> (germline clone, increased number) PMID:12874138
- Sec5: Sec5<E10> (germline clone) PMID:14681190
- Sema5c: Sema5c<K175> (somatic clone) PMID:30827914; Sema5c<K175> PMID:37593878; Sema5c<K175> PMID:30827914
- sgg: sgg<M1-1> (somatic clone) PMID:12783796; sgg<M1-1> (somatic clone) PMID:16542414
- shg: shg<1> (somatic clone) PMID:12551956
- shot: shot<3> (somatic clone) PMID:27404359
- sip: sip<1> PMID:11973305; sip<2> PMID:11973305; sip<3> PMID:11973305
- sktl: sktl<M5> (somatic clone) PMID:24768049
- slmb: slmb<unspecified> (germline clone) PMID:12874138
- smo: smo<D16> (somatic clone) PMID:29093440; smo<3> (somatic clone) PMID:29093440
- sosie: sosie<4> PMID:23213377
- spir: spir<6> (maternal effect) PMID:2514120; spir<1> (maternal effect) PMID:2514120; spir<5> (maternal effect) PMID:2514120
- sqd (squid): sqd<j4B4> (germline clone) PMID:16291786
- sqh: sqh<AX3> (somatic clone) PMID:17656094
- Stat92E: Stat92E<j6C8> (somatic clone) PMID:14536057
- stg: stg<2> (somatic clone) PMID:11731454
- sti (sticky): sti<Z3-5829> PMID:18245345
- stl: stl<8-1204>
- strat: strat<MF13> (progressive, somatic clone) PMID:28228250; strat<MA2> (somatic clone) PMID:28228250; strat<MC1> (somatic clone) PMID:28228250; 1 more
- Su(dx): Su(dx)<sp> (somatic clone) PMID:15620650
- su(f) (suppressor of forked): su(f)<8> (heat sensitive) PMID:10354470; su(f)<13>
- Su(H): Su(H)<8> (somatic clone) PMID:11731454; Su(H)<del47> (somatic clone) PMID:11390359
- Su(var)3-3 (Suppressor of variegation 3-3): Su(var)3-3<ΔN> PMID:21205864; Su(var)3-3<ΔN> PMID:17462898
- Su(var)3-9: Su(var)3-9<ptn> PMID:11238407
- Syx7 (Syntaxin 7): Syx7<1> (somatic clone) PMID:16258546; Syx7<avl-3> (somatic clone); Syx7<4> (somatic clone)
- Tao: Tao<eta> (somatic clone) PMID:23266957
- Tbcb: Tbcb<1> (somatic clone) PMID:22855530
- Tm1: Tm1<KO> (somatic clone) PMID:27396338
- toc: toc<PR26> PMID:9362455
- tondo: tondo<1> PMID:7896133
- trc: trc<K23> (somatic clone) PMID:22413091
- trol: trol<null> (somatic clone) PMID:16943280
- tsr: tsr<unspecified> (ectopic, somatic clone) PMID:11584269; tsr<unspecified> (somatic clone) PMID:11584269
- ttk: ttk<twp> (maternal effect) PMID:12490195; ttk<1e11> (somatic clone) PMID:16542414
- Upf1: Upf1<13D> (somatic clone) PMID:21317294; Upf1<26A> (somatic clone) PMID:21317294
- Upf2: Upf2<25G> (somatic clone) PMID:21317294; Upf2<14J> (somatic clone) PMID:21317294
- Uvrag (UV-resistance associated gene): Uvrag<GS17330> (somatic clone) PMID:21729695
- vag: vag<unspecified> (germline clone) PMID:12874138
- vas (vasa): vas<7> PMID:9521910
- Vha68-2: Vha68-2<R6> (somatic clone) PMID:20460366
- VhaAC39-1: VhaAC39-1<FZ29> (somatic clone) PMID:19758563
- Vhl: Vhl<1> (somatic clone) PMID:20388653; Vhl<RNAi.hs> (heat sensitive) PMID:20388653
- Vps15: Vps15<5> (somatic clone) PMID:29084199
- Vps25: Vps25<A3> (somatic clone) PMID:16256743
- Vps35: Vps35<MH20> (somatic clone) PMID:21700461
- vret: vret<70> PMID:21831924; vret<46> PMID:21831924; vret<39> PMID:21831924
- wcy (wacky): wcy<A> (somatic clone) PMID:26812014
- wey: wey<9B5-5> (germline clone) PMID:12874138
- yki: yki<B5> (somatic clone) PMID:32552730

Further genes annotated to more specific terms (109):
18w, 31B8, Abi, Acf, Act5C, Ada2b, Akr1B, apt, Arp3, arx, Atx2, beta-Spec, bun, Burs, CalpB, Catsup, Ced-12, CG7483, Cortactin, cpb, crc, Cul2, Cul5, da, dome,
Elp6, emc, ex, eya, Fas2, fs(1)260, fu, fz, Gli, GMF, H, hop, hpo, Hrb27C, Hrs, Hs2st, jing, kel, kis, l(2)11B9, l(2)12A9, l(2)17E1, l(2)18E4, l(2)2D8, l(2)3A2,
l(2)46F4, l(2)50F7, l(2)61E5, l(2)65C2, Lint-O, Lis-1, lky, mbc, Mef2, Mhc, mim, mir-989, not, Orc3, otu, p23, ph-p, phtm, psidin, Ptpmeg, pum, Pvf1, Pvr, qua, qui,
Rac1, Rala, rk, Rme-8, rols, RpS5b, Sce, Scm, Shc, shd, shu, sima, Six4, slbo, so, Socs36E, spoon, Src64B, stai, Su(var)2-10, tai, tgo, TSG101, twf, upd1,
upd3, usp, Vang, vir, Vps60, wg, wts, Ykt6, zip

Phenotype: follicle cell
One of the somatic epithelial cells that is either associated with the germline cyst to form an egg chamber or connecting the egg chambers (Jevitt et al., 2020). Some of these cells, particularly main body follicle cells, can form ring canals to connect to one another (Airoldi et al., 2011).
Identifier: FBbt:00004904
Parent terms: is a somatic cell of ovariole; is a adult epithelial cell; part of egg chamber
Child terms with annotated genes: border follicle cell (114); centripetal follicle cell (14); polar follicle cell (26); stretch follicle cell (13); stalk follicle cell (50); main body follicle cell (8); terminal follicle cell (1)
